Organism: Xenopus tropicalis
Source: Gene Ontology annotations
Aspect: biological process
Evidence codes: IBA biological aspect of ancestor; IEA electronic annotation; ISS sequence or structural similarity

Genes annotated directly (4):
- ccdc25 (coiled-coil domain containing 25): acts upstream of or within, ISS
- cfap20 (cilia and flagella associated protein 20): acts upstream of or within, ISS | involved in, IBA
- trim32 (tripartite motif containing 32): acts upstream of or within, IEA
- phpt1 (phosphohistidine phosphatase 1): involved in, IBA

Further genes annotated to more specific terms (64):
- plcg1 (phospholipase C gamma 1)
- arhgef39 (Rho guanine nucleotide exchange factor 39)
- sema4d (semaphorin 4D)
- pik3cg (phosphatidylinositol-4,5-bisphosphate 3-kinase catalytic subunit gamma)
- cd99 (CD99 molecule (Xg blood group))
- pdgfa (platelet derived growth factor subunit A)
- flt4 (fms related tyrosine kinase 4)
- ccn1l (cellular communication network factor 1 like)
- cfap69 (cilia and flagella associated protein 69)
- pdgfb (platelet derived growth factor subunit B)
- LOC100496658 (1-phosphatidylinositol 4,5-bisphosphate phosphodiesterase gamma-1)
- cmklr1 (chemerin chemokine-like receptor 1)
- oxsr1 (oxidative stress responsive kinase 1)
- znf703 (zinc finger protein 703)
- sack1h (scaffolding CK1 anchoring protein H)
- sema7a (semaphorin 7A (John Milton Hagen blood group))
- LOC108645698 (shootin-1-like)
- itgb3 (integrin subunit beta 3)
- dock8 (dedicator of cytokinesis 8)
- vegfa (vascular endothelial growth factor A)
- madcam1 (mucosal vascular addressin cell adhesion molecule 1)
- vegfd (vascular endothelial growth factor D)
- shtn1 (shootin 1)
- sema3b (semaphorin 3B)
- ptk2b (protein tyrosine kinase 2 beta)
- abl1 (ABL proto-oncogene 1, non-receptor tyrosine kinase)
- ccn1 (cellular communication network factor 1)
- sema6c (semaphorin 6C)
- sema4b (semaphorin 4B)
- tnfrsf14 (TNF receptor superfamily member 14)
- sema3d (semaphorin 3D)
- sema4c (semaphorin 4C)
- akirin1 (akirin 1)
- sema3fl (semaphorin 3F like)
- stk39 (serine/threonine kinase 39)
- tacr3 (tachykinin receptor 3)
- csf1r (colony stimulating factor 1 receptor)
- sema3a (semaphorin 3A)
- nrp1 (neuropilin 1)
- radx (RPA1 related single stranded DNA binding protein, X-linked)
- tek (TEK receptor tyrosine kinase)
- sema6d (semaphorin 6D)
- nsmf (NMDA receptor synaptonuclear signaling and neuronal migration factor)
- sema6b (sema domain, transmembrane domain (TM), and cytoplasmic domain, (semaphorin) 6B)
- vegfc (vascular endothelial growth factor C)
- egfl6 (EGF-like-domain, multiple 6)
- pdgfrb (platelet-derived growth factor receptor, beta polypeptide)
- kdr (kinase insert domain receptor)
- kdrl (kinase insert domain receptor like)
- tacr1 (tachykinin receptor 1)
- plcg2 (phospholipase C gamma 2)
- ccr2 (chemokine (C-C motif) receptor 2)
- sema5b (semaphorin 5B)
- sema6a (semaphorin 6A)
- sema3c (semaphorin 3C)
- sema3e (semaphorin 3E)
- srpx2 (sushi-repeat containing protein X-linked 2)
- sema4a (sema domain, immunoglobulin domain (Ig), transmembrane domain (TM) and short cytoplasmic domain, (semaphorin) 4A)
- pdgfd (platelet derived growth factor D)
- kit (KIT proto-oncogene receptor tyrosine kinase)
- sema3f (semaphorin 3F)
- plvap (plasmalemma vesicle associated protein)
- cxcl16 (C-X-C motif chemokine ligand 16)
- vegfb (vascular endothelial growth factor B)

GO term: positive regulation of cell motility
Any process that activates or increases the frequency, rate or extent of cell motility.
Identifier: GO:2000147
Synonyms: positive regulation of cell locomotion; positive regulation of movement of a cell
Parent terms: is a positive regulation of locomotion; is a positive regulation of cellular process; is a regulation of cell motility
Regulates: positively regulates cell motility
Child terms with annotated genes: positive regulation of cell migration (61); positive regulation of cilium-dependent cell motility (3)
